Organism: Homo sapiens
Source: Enrichr library BioPlex 2017
Set type: proteins that physically interact with the named protein or belong to its complex
Resource: http://bioplex.hms.harvard.edu/

Genes (14):
- HNRNPA1 (heterogeneous nuclear ribonucleoprotein A1)
- FBXW11 (F-box and WD repeat domain containing 11)
- MRPL28 (mitochondrial ribosomal protein L28)
- MRPL39 (mitochondrial ribosomal protein L39)
- MRPS30 (mitochondrial ribosomal protein S30)
- MRPL12 (mitochondrial ribosomal protein L12)
- MRPL41 (mitochondrial ribosomal protein L41)
- KBTBD7 (kelch repeat and BTB domain containing 7)
- RPS8 (ribosomal protein S8)
- MRPL42 (mitochondrial ribosomal protein L42)
- MRPL50 (mitochondrial ribosomal protein L50)
- MRPL4 (mitochondrial ribosomal protein L4)
- MRPL47 (mitochondrial ribosomal protein L47)
- MRPL10 (mitochondrial ribosomal protein L10)

Gene set: MRP63
